Transcription factor: BRD1 (bromodomain containing 1) (part 3 of 3)
Species: Homo sapiens
Database: TFLink, small- and large-scale evidence

Targets, continued:
RBM48, RBM5, RBM6, RBM7, RBMS1, RBMS3, RBMX, RBP1, RBP5, RBPJ, RBPMS, RBPMS2, RBSN, RBX1, RC3H1, RC3H2, RCAN1, RCAN3, RCBTB1, RCC1, RCC2, RCE1, RCHY1, RCL1, RCN1,
RCOR1, RCOR2, RCOR3, RDH10, RDH14, RECQL, RECQL4, RECQL5, REEP2, REEP3, REL, RELA, RELCH, RELL1, RELL2, REPIN1, REPS1, RER1, RERE, RESF1, RETSAT, REX1BD, REXO4, REXO5, RFC1,
RFC2, RFC3, RFC4, RFLNA, RFNG, RFT1, RFWD3, RFX1, RFX3, RFX7, RFXANK, RGL1, RGL2, RGMA, RGP1, RGS10, RGS12, RGS16, RGS19, RGS2, RGS5, RGS7, RGS9BP, RHBDD3, RHBDF1,
RHBDL3, RHCE, RHEB, RHNO1, RHOB, RHOBTB3, RHOD, RHOF, RHOG, RHOT1, RHOT2, RHPN1, RIBC1, RIC8A, RIC8B, RICTOR, RIDA, RIF1, RIGI, RILPL1, RILPL2, RIMS2, RIN3, RINT1, RIOK1,
RIOK2, RIOX1, RIOX2, RIPK1, RIPK2, RIPPLY2, RITA1, RLF, RMC1, RMDN1, RMI1, RMND1, RMND5B, RNASE11, RNASEH1, RNASEK-C17orf49, RND3, RNF103, RNF11, RNF113A, RNF114, RNF115, RNF121, RNF128, RNF13,
RNF138, RNF139, RNF141, RNF144B, RNF145, RNF151, RNF157, RNF166, RNF167, RNF169, RNF170, RNF181, RNF187, RNF19B, RNF208, RNF213, RNF214, RNF215, RNF217, RNF220, RNF227, RNF25, RNF31, RNF34, RNF38,
RNF4, RNF40, RNF41, RNF6, RNF7, RNFT2, RNMT, RNPEP, RNPS1, RO60, ROBO1, ROBO2, ROCK1, ROCK2, ROM1, ROMO1, ROR1, RORB, RP9, RPA1, RPA3, RPAIN, RPAP1, RPAP2, RPF1,
RPF2, RPGR, RPGRIP1L, RPL10, RPL10A, RPL11, RPL12, RPL13, RPL14, RPL15, RPL17, RPL17-C18orf32, RPL18, RPL19, RPL22L1, RPL23A, RPL24, RPL26, RPL26L1, RPL27, RPL27A, RPL28, RPL3, RPL36AL, RPL37,
RPL3L, RPL4, RPL5, RPL6, RPL7, RPL7A, RPL7L1, RPL8, RPL9, RPLP0, RPLP1, RPLP2, RPN1, RPP25, RPP25L, RPP40, RPRD1B, RPRD2, RPS12, RPS13, RPS14, RPS15A, RPS16, RPS19, RPS19BP1,
RPS2, RPS21, RPS23, RPS24, RPS25, RPS27, RPS27L, RPS28, RPS29, RPS3, RPS3A, RPS4X, RPS5, RPS6, RPS6KA4, RPS6KA5, RPS6KB2, RPS7, RPS8, RPSA, RPTOR, RPUSD1, RPUSD2, RPUSD4, RRAGA,
RRAGC, RRAS, RREB1, RRM1, RRM2, RRM2B, RRN3, RRP1, RRP12, RRP15, RRP1B, RRP36, RRP7A, RRP8, RRP9, RSAD1, RSAD2, RSBN1L, RSF1, RSL1D1, RSL24D1, RSPH1, RSPH14, RSPH3, RSPO2,
RSPO3, RSPRY1, RSRC2, RSRP1, RTCA, RTCB, RTEL1, RTEL1-TNFRSF6B, RTF1, RTL10, RTN2, RTN3, RTN4, RTN4IP1, RTN4RL2, RTTN, RUBCN, RUFY2, RUFY3, RUNDC1, RUNX1T1, RUNX3, RUSC2, RUVBL1, RUVBL2,
RWDD1, RWDD2A, RWDD2B, RWDD3, RWDD4, RXFP3, RYBP, RYK, S100A1, S100A10, S100A6, S100PBP, S1PR1, SAAL1, SACK1A, SACK1B, SACK1E, SACM1L, SAE1, SAFB, SAFB2, SALL1, SALL4, SAMD10, SAMD12,
SAMD13, SAMD14, SAMD15, SAMD4A, SAMD4B, SAMD5, SAMM50, SANBR, SAP130, SAP18, SAP30, SAP30BP, SAP30L, SAR1A, SAR1B, SARNP, SARS1, SARS2, SART1, SASH1, SASS6, SAT1, SAT2, SATB1, SATL1,
SAV1, SAXO1, SAXO2, SAXO6, SAYSD1, SBDS, SBF2, SBK1, SBNO2, SCAF1, SCAF11, SCAF4, SCAF8, SCAI, SCAMP1, SCAMP3, SCAMP5, SCARB1, SCCPDH, SCD, SCFD1, SCGB2B2, SCLT1, SCLY, SCMH1,
SCN4B, SCN5A, SCO2, SCRIB, SCRN3, SDAD1, SDC1, SDC2, SDC4, SDCBP, SDE2, SDF2, SDF2L1, SDF4, SDHA, SDHAF1, SDHAF2, SDHAF4, SDHC, SDHD, SEC13, SEC16A, SEC22A, SEC22B, SEC22C,
SEC23B, SEC23IP, SEC24A, SEC24B, SEC24C, SEC31A, SEC61A2, SEC61B, SEC63, SECISBP2, SECISBP2L, SEH1L, SEL1L3, SELENOF, SELENOH, SELENOI, SELENOO, SELENOW, SEM1, SEMA3A, SEMA3C, SEMA4C, SEMA4D, SEMA4G, SEMA6A,
SEMA6C, SEMA6D, SENP1, SENP3-EIF4A1, SENP5, SENP6, SEPHS1, SEPSECS, SEPTIN1, SEPTIN10, SEPTIN11, SEPTIN2, SEPTIN4, SEPTIN7, SEPTIN9, SERAC1, SERBP1, SERF2, SERGEF, SERINC4, SERINC5, SERP1, SERPINB6, SERPINB9, SERPINE1,
SERPINE2, SERPINF1, SERPINH1, SERPINI1, SERTAD2, SESN1, SESN2, SESN3, SET, SETD1B, SETD2, SETD3, SETD4, SETD5, SETD6, SETD7, SETD9, SETDB2, SETX, SEZ6L2, SF3A2, SF3B1, SF3B3, SF3B4, SF3B5,
SF3B6, SFI1, SFMBT1, SFMBT2, SFR1, SFRP1, SFRP2, SFSWAP, SFT2D1, SFT2D3, SFTA3, SFXN2, SFXN4, SGK1, SGK3, SGMS1, SGMS2, SGO2, SGPP1, SGSH, SGSM2, SGSM3, SGTB, SH2B1, SH2B3,
SH2D4B, SH2D7, SH3BGR, SH3BGRL2, SH3BP5, SH3D19, SH3GL2, SH3GLB1, SH3RF1, SH3RF3, SH3YL1, SHANK2, SHB, SHBG, SHC1, SHC3, SHH, SHISA2, SHISA3, SHISA8, SHISA9, SHISAL2B, SHLD2, SHLD3, SHOX,
SHOX2, SHPK, SHPRH, SHROOM3, SIAH1, SIAH2, SIDT2, SIGMAR1, SIKE1, SIL1, SIM1, SIM2, SIN3B, SINHCAF, SIPA1L3, SIRAL1, SIRT3, SIRT5, SIX2, SIX3, SIX4, SIX5, SIX6, SKA3, SKIC3,
SKIDA1, SKIL, SKOR1, SKOR2, SKP1, SKP2, SLAIN1, SLBP, SLC10A7, SLC11A2, SLC12A2, SLC12A8, SLC12A9, SLC16A1, SLC16A10, SLC16A12, SLC16A13, SLC16A6, SLC17A5, SLC17A7, SLC18B1, SLC19A2, SLC1A1, SLC1A5, SLC20A1,
SLC20A2, SLC22A15, SLC22A4, SLC22A5, SLC24A1, SLC25A11, SLC25A12, SLC25A13, SLC25A15, SLC25A16, SLC25A19, SLC25A21, SLC25A25, SLC25A27, SLC25A28, SLC25A29, SLC25A32, SLC25A35, SLC25A36, SLC25A39, SLC25A4, SLC25A40, SLC25A44, SLC25A51, SLC26A2,
SLC26A5, SLC26A6, SLC27A2, SLC27A3, SLC27A4, SLC27A5, SLC27A6, SLC2A1, SLC2A4, SLC2A6, SLC30A1, SLC30A2, SLC30A4, SLC30A6, SLC30A7, SLC31A1, SLC33A1, SLC33A2, SLC35A4, SLC35A5, SLC35B4, SLC35D1, SLC35D2, SLC35D4, SLC35E1,
SLC35E3, SLC35F2, SLC35F5, SLC35F6, SLC35G1, SLC35G6, SLC37A2, SLC38A1, SLC38A12, SLC38A2, SLC38A6, SLC39A1, SLC39A10, SLC39A14, SLC39A6, SLC39A8, SLC39A9, SLC3A2, SLC43A1, SLC44A1, SLC44A3, SLC45A4, SLC49A4, SLC4A11, SLC4A1AP,
SLC4A7, SLC4A8, SLC5A3, SLC5A6, SLC66A1, SLC66A2, SLC67A2, SLC6A15, SLC6A9, SLC71A1, SLC71A2, SLC71A3P, SLC75A1, SLC7A11, SLC7A5, SLC7A6, SLC7A6OS, SLC7A7, SLC9A5, SLC9A6, SLC9A8, SLC9B1, SLC9B2, SLC9D1, SLCO3A1,
SLCO4A1, SLCO5A1, SLF1, SLF2, SLFN11, SLFN12, SLFN5, SLIRP, SLIRP-OT1, SLIT3, SLITRK3, SLK, SLMAP, SLTM, SLU7, SLX4, SLX4IP, SLX9, SMAD1, SMAD5, SMAD6, SMAD7, SMARCA2, SMARCA4, SMARCAL1,
SMARCC1, SMARCC2, SMARCD2, SMARCE1, SMC2, SMC4, SMC5, SMC6, SMCR8, SMG5, SMG6, SMG7, SMG9, SMIM13, SMIM14, SMIM15, SMIM19, SMIM20, SMIM26, SMIM29, SMIM7, SMIM8, SMNDC1, SMO, SMOC2,
SMPD1, SMPD2, SMPD4, SMTN, SMU1, SMURF1, SMURF2, SMYD2, SMYD3, SMYD4, SMYD5, SNAI1, SNAP23, SNAP25, SNAP29, SNAP91, SNAPC2, SNAPC3, SNAPC4, SNCB, SND1, SNRNP200, SNRNP25, SNRNP27, SNRNP40,
SNRNP48, SNRNP70, SNRPA1, SNRPB, SNRPB2, SNRPD1, SNRPD2, SNRPD3, SNRPF, SNRPG, SNTA1, SNTG1, SNX1, SNX10, SNX11, SNX13, SNX14, SNX15, SNX16, SNX17, SNX21, SNX25, SNX29, SNX3, SNX30,
SNX33, SNX4, SNX5, SNX7, SNX8, SOBP, SOCS4, SOCS6, SOD1, SOD2, SON, SORCS3, SORD, SORL1, SORT1, SOS2, SOWAHC, SOX13, SOX14, SOX2, SOX21, SOX6, SOX7, SOX8, SOX9,
SP1, SP2, SP3, SP5, SP8, SPA17, SPACA5, SPACA9, SPAG1, SPAG4, SPAG5, SPAG7, SPATA1, SPATA13, SPATA17, SPATA2, SPATA20, SPATA33, SPATS2, SPATS2L, SPC24, SPCS1, SPCS2, SPDL1, SPEF2,
SPEN, SPESP1, SPG7, SPHK1, SPHK2, SPICE1, SPIN1, SPIN2B, SPIN4, SPINDOC, SPINT2, SPIRE1, SPIRE2, SPMIP4, SPOCK2, SPOCK3, SPOPL, SPOUT1, SPPL2A, SPPL2B, SPPL3, SPR, SPRED1, SPRED2, SPRING,
SPRTN, SPRY1, SPRY2, SPRYD3, SPRYD4, SPRYD7, SPSB1, SPSB2, SPSB3, SPTAN1, SPTB, SPTBN4, SPTLC1, SPTSSB, SQLE, SQSTM1, SRD5A1, SREBF2, SREK1, SREK1IP1, SRFBP1, SRGAP1, SRGAP3, SRM, SRP14,
SRP19, SRP54, SRP68, SRP72, SRP9, SRR, SRRD, SRRM1, SRRM2, SRRM5, SRRT, SRSF1, SRSF10, SRSF11, SRSF2, SRSF3, SRSF5, SRSF7, SRSF9, SRXN1, SS18, SS18L1, SS18L2, SSB, SSBP2,
SSBP3, SSH2, SSNA1, SSR1, SSR2, SSRP1, SSTR2, SSU72, SSX2IP, ST13, ST20, ST3GAL1, ST3GAL2, ST3GAL3, ST3GAL4, ST3GAL6, ST6GAL1, ST6GAL2, ST7, ST7L, STAG1, STAG2, STAG3, STAM, STAM2,
STAP2, STAR, STARD13, STARD6, STARD7, STARD9, STAT1, STAT3, STAT5B, STAU1, STBD1, STC2, STEAP2, STIM2, STIMATE, STIMATE-MUSTN1, STIP1, STK10, STK11, STK11IP, STK16, STK17B, STK24, STK26, STK3,
STK32C, STK36, STK38L, STK4, STKLD1, STMN3, STMP1, STOML1, STOX1, STPG2, STRADA, STRAP, STRBP, STRIP2, STRN, STT3A, STT3B, STX10, STX11, STX12, STX16, STX16-NPEPL1, STX17, STX18, STX1B,
STX5, STXBP1, STXBP4, STXBP5, STXBP6, STYK1, STYX, STYXL1, SUCLA2, SUCLG2, SUCO, SUGCT, SUGP1, SUGP2, SUGT1, SULT1A1, SULT6B1, SUMF1, SUMO1, SUOX, SUPT16H, SUPT20H, SUPT3H, SUPT4H1, SUPT5H,
SUPT6H, SUPT7L, SUPV3L1, SURF1, SURF2, SURF4, SURF6, SUSD1, SUSD4, SUV39H2, SV2C, SWAP70, SWI5, SWT1, SYCE2, SYCE3, SYDE2, SYK, SYN3, SYNCRIP, SYNDIG1, SYNE4, SYNGR2, SYNJ2, SYNJ2BP,
SYNJ2BP-COX16, SYPL1, SYT1, SYT17, SYT5, SYT6, SYT7, SYTL1, SYVN1, SZRD1, SZT2, TAB1, TACC3, TACO1, TACR1, TACR3, TADA1, TADA3, TAF11, TAF12, TAF13, TAF1A, TAF1B, TAF1D, TAF2,
TAF3, TAF4, TAF5, TAF5L, TAF6, TAF8, TAF9, TAFAZZIN, TAGLN3, TAL1, TALDO1, TANC1, TANGO2, TANGO6, TANK, TAOK1, TAOK3, TAP1, TAPBPL, TAPT1, TARBP2, TARS1, TARS2, TAS1R1, TAS1R3,
TAS2R39, TASOR2, TASP1, TATDN1, TATDN3, TAX1BP3, TBC1D1, TBC1D13, TBC1D16, TBC1D17, TBC1D2, TBC1D22A, TBC1D24, TBC1D30, TBC1D31, TBC1D32, TBC1D4, TBC1D5, TBC1D7, TBC1D8, TBC1D9B, TBCB, TBCC, TBCCD1, TBCE,
TBCEL, TBK1, TBKBP1, TBL1XR1, TBL3, TBP, TBPL1, TBR1, TBX1, TBX15, TBX18, TBX3, TBX5, TBX6, TBXAS1, TBXT, TCAF1, TCAIM, TCEA1, TCEAL9, TCEANC2, TCERG1, TCF12, TCF21, TCF25,
TCF3, TCF4, TCF7L1, TCF7L2, TCHP, TCIRG1, TCP1, TCTA, TCTN1, TDG, TDP1, TDP2, TDRD3, TDRKH, TEAD1, TEAD2, TEAD3, TEAD4, TEC, TECPR1, TECPR2, TECR, TEDC2, TEFM, TEN1,
TENM3, TENT2, TENT4A, TENT5A, TENT5C, TEP1, TEPSIN, TERF1, TERF2IP, TESC, TESK2, TESMIN, TET3, TEX10, TEX14, TEX22, TEX261, TEX38, TEX54, TEX9, TFAM, TFAP2A, TFAP2C, TFAP4, TFB2M,
TFDP1, TFDP2, TFIP11, TGDS, TGFA, TGFB2, TGFBRAP1, TGIF1, TGIF2-RAB5IF, TGOLN2, TGS1, THADA, THAP1, THAP12, THAP2, THAP4, THAP5, THAP6, THAP7, THAP8, THAP9, THBS3, THBS4, THEM4, THEM6,
THNSL1, THNSL2, THOC1, THOC7, THRB, THSD8, THUMPD2, THUMPD3, THY1, THYN1, TIA1, TICAM1, TICRR, TIFA, TIGD1, TIGD2, TIGD4, TIGD6, TIMCC, TIMM10B, TIMM17A, TIMM17B, TIMM21, TIMM23, TIMM23B,
TIMM8B, TIMMDC1, TINF2, TIPARP, TIPE1, TIPIN, TIRAP, TJAP1, TJP1, TJP2, TK1, TK2, TKFC, TKT, TLCD1, TLCD3A, TLCD3B, TLCD4, TLCD4-RWDD3, TLE1, TLE3, TLE4, TLE6, TLK1, TLK2,
TLN1, TLN2, TLNRD1, TLR3, TM2D1, TM2D2, TM2D3, TM7SF2, TM7SF3, TM9SF1, TMA16, TMA7, TMBIM1, TMBIM4, TMBIM6, TMC4, TMCC1, TMCC2, TMCO1, TMCO4, TMED10, TMED2, TMED5, TMED8, TMEM106B,
TMEM107, TMEM11, TMEM116, TMEM117, TMEM120A, TMEM123, TMEM126A, TMEM126B, TMEM127, TMEM128, TMEM129, TMEM131, TMEM131L, TMEM132A, TMEM135, TMEM138, TMEM147, TMEM14A, TMEM14B, TMEM14C, TMEM150A, TMEM160, TMEM165, TMEM167A, TMEM169,
TMEM175, TMEM177, TMEM178A, TMEM178B, TMEM179B, TMEM18, TMEM182, TMEM183A, TMEM184C, TMEM185B, TMEM186, TMEM187, TMEM198, TMEM201, TMEM203, TMEM205, TMEM208, TMEM214, TMEM217, TMEM222, TMEM223, TMEM229B, TMEM230, TMEM232, TMEM233,
TMEM234, TMEM237, TMEM238, TMEM242, TMEM243, TMEM248, TMEM250, TMEM253, TMEM254, TMEM256, TMEM256-PLSCR3, TMEM258, TMEM267, TMEM268, TMEM33, TMEM35B, TMEM38A, TMEM38B, TMEM39A, TMEM41A, TMEM43, TMEM44, TMEM45A, TMEM53, TMEM59,
TMEM60, TMEM63A, TMEM63B, TMEM65, TMEM67, TMEM68, TMEM69, TMEM70, TMEM79, TMEM80, TMEM87A, TMEM91, TMEM97, TMEM98, TMIE, TMOD1, TMOD2, TMPO, TMPPE, TMPRSS2, TMSB4X, TMTC1, TMTC3, TMTC4, TMUB2,
TMX2, TMX3, TNC, TNFAIP1, TNFAIP3, TNFAIP8, TNFRSF10A, TNFRSF10B, TNFRSF10C, TNFRSF10D, TNFRSF18, TNFRSF1A, TNFRSF21, TNFSF12, TNFSF14, TNFSF9, TNIK, TNKS2, TNNC1, TNNC2, TNNT1, TNPO1, TNPO3, TNRC6A, TNRC6C,
TNS1, TNS2, TOB1, TOB2, TOE1, TOGARAM1, TOLLIP, TOMM20L, TOMM22, TOMM5, TOMM6, TOMM7, TOMM70, TONSL, TOP1, TOP2B, TOP3A, TOP3B, TOP6BL, TOR1A, TOR1AIP1, TOR1B, TOR2A, TOR4A, TOX,
TP53, TP53BP1, TP53BP2, TP53I11, TP53I13, TP53INP1, TP53INP2, TP73, TPD52L2, TPGS1, TPGS2, TPM1, TPM2, TPMT, TPP2, TPPP, TPPP3, TPR, TPRA1, TPRG1L, TPRN, TPT1, TPX2, TRA2B, TRABD,
TRAF1, TRAF3IP2, TRAF5, TRAF6, TRAF7, TRAK1, TRAK2, TRAM1, TRAM2, TRAP1, TRAPPC1, TRAPPC10, TRAPPC11, TRAPPC13, TRAPPC14, TRAPPC2, TRAPPC2B, TRAPPC2L, TRAPPC3, TRAPPC4, TRAPPC6A, TRAPPC6B, TRAPPC8, TRAPPC9, TRBJ2-2,
TRBJ2-2P, TRBJ2-3, TRBJ2-4, TRBJ2-5, TRBJ2-6, TRBJ2-7, TRERF1, TREX1, TRHDE, TRIAP1, TRIB1, TRIB2, TRIB3, TRIM14, TRIM2, TRIM24, TRIM25, TRIM32, TRIM33, TRIM36, TRIM37, TRIM38, TRIM4, TRIM45, TRIM46,
TRIM47, TRIM52, TRIM56, TRIM59, TRIM6, TRIM6-TRIM34, TRIM66, TRIM69, TRIM7, TRIM71, TRIM8, TRIM9, TRIO, TRIP10, TRIP11, TRIP13, TRIP4, TRIP6, TRIT1, TRMO, TRMT1, TRMT10C, TRMT11, TRMT112, TRMT13,
TRMT1L, TRMT2A, TRMT5, TRMT6, TRMT61A, TRMT61B, TRMU, TRNAU1AP, TRNP1, TRNT1, TROAP, TRPC3, TRPC4AP, TRPM3, TRPM7, TRPS1, TRPT1, TRUB1, TRUB2, TSACC, TSC2, TSC22D1, TSC22D2, TSEN15, TSEN54,
TSFM, TSGA10, TSHZ1, TSHZ2, TSKU, TSLIG1, TSLIG3A, TSLIG3B, TSN, TSNARE1, TSNAX, TSNAX-DISC1, TSNAXIP1, TSPAN10, TSPAN11, TSPAN18, TSPAN3, TSPAN33, TSPAN4, TSPAN5, TSPAN9, TSPYL1, TSPYL2, TSR1, TSR3,
TSSC4, TSSK6, TST, TSTD1, TSTD2, TTBK2, TTC1, TTC13, TTC14, TTC16, TTC17, TTC19, TTC21A, TTC21B, TTC23, TTC23L, TTC28, TTC3, TTC31, TTC32, TTC33, TTC38, TTC4, TTC5, TTC6,
TTC7A, TTC9, TTC9C, TTF1, TTF2, TTI1, TTI2, TTK, TTLL4, TTLL7, TTPA, TTPAL, TUBA1B, TUBA1C, TUBA4A, TUBA4B, TUBA8, TUBB, TUBB2A, TUBB2B, TUBB4B, TUBB6, TUBD1, TUBE1, TUBG1,
TUBG2, TUBGCP3, TUBGCP6, TUFM, TUFT1, TULP2, TULP3, TULP4, TUSC1, TUT1, TUT4, TUT7, TWF1, TWF2, TWIST1, TWNK, TXLNG, TXNDC12, TXNDC15, TXNDC16, TXNDC17, TXNDC9, TXNIP, TXNL1, TXNL4A,
TXNRD1, TXNRD2, TYK2, TYMP, TYMS, TYSND1, TYW1B, TYW3, TYW5, TZMP1, U2AF1L4, U2SURP, UAP1L1, UBA2, UBA5, UBA6, UBAC2, UBAP1, UBAP2, UBAP2L, UBB, UBC, UBE2D3, UBE2D4, UBE2E1,
UBE2E3, UBE2G1, UBE2G2, UBE2H, UBE2J1, UBE2J2, UBE2K, UBE2L5, UBE2L6, UBE2M, UBE2N, UBE2Q2, UBE2QL1, UBE2R2, UBE2S, UBE2T, UBE2V2, UBE2W, UBE2Z, UBE3A, UBE3B, UBE3D, UBE4A, UBE4B, UBIAD1,
UBL5, UBL7, UBLCP1, UBN1, UBQLN4, UBR1, UBR2, UBR3, UBR4, UBTD1, UBTD2, UBTF, UBXN2A, UBXN7, UCHL1, UCHL3, UCHL5, UCK1, UCKL1, UCP2, UEVLD, UFD1, UFM1, UFSP1, UFSP2,
UGCG, UGDH, UGP2, UGT8, UHRF2, UIMC1, ULBP1, ULBP3, ULK2, ULK3, UMAD1, UMPS, UNC45A, UNC50, UNC5C, UPF2, UPF3A, UPF3B, UPK2, UPP1, UPP2, UQCC1, UQCC4, UQCC5, UQCC6,
UQCR10, UQCRH, URB1, URB2, URGCP, URGCP-MRPS24, URM1, UROD, UROS, USE1, USF1, USF2, USF3, USH1G, USP1, USP10, USP12, USP15, USP20, USP21, USP22, USP24, USP25, USP28, USP3,
USP30, USP31, USP32, USP33, USP34, USP37, USP38, USP39, USP4, USP40, USP42, USP44, USP45, USP46, USP47, USP53, USP54, USP7, USP8, USP9X, USPL1, UTP14A, UTP15, UTP20, UTP25,
UTP3, UTP4, UTP6, UTRN, UTS2B, UTY, UVSSA, VAC14, VAMP2, VAMP4, VAMP8, VANGL1, VARS1, VARS2, VASH1, VASH2, VASP, VAV3, VAX2, VCAN, VCF2, VCL, VCPIP1, VCPKMT, VDAC1,
VDAC2, VEGFB, VEZF1, VEZT, VGF, VGLL4, VIPAS39, VIRMA, VKORC1, VLDLR, VMA12, VMA22, VMAC, VMP1, VNN1, VOPP1, VPS11, VPS13B, VPS13C, VPS13D, VPS16, VPS25, VPS26A, VPS28, VPS29,
VPS33A, VPS35, VPS36, VPS37A, VPS37D, VPS45, VPS4A, VPS4B, VPS50, VPS52, VPS54, VPS9D1, VRK3, VRTN, VSIG10, VSIG2, VSNL1, VSTM2A, VSTM5, VTA1, VTI1A, VTI1B, VWA5B2, VWA8, VWDE,
WAC, WAPL, WARS2, WAS, WASF1, WASF2, WASHC5, WASL, WBP1, WBP11, WBP2, WBP4, WDFY2, WDFY3, WDHD1, WDPCP, WDR1, WDR12, WDR18, WDR20, WDR24, WDR25, WDR27, WDR3, WDR31,
WDR33, WDR35, WDR37, WDR38, WDR4, WDR43, WDR45, WDR46, WDR47, WDR48, WDR5, WDR53, WDR54, WDR55, WDR59, WDR5B, WDR6, WDR62, WDR74, WDR75, WDR76, WDR77, WDR83, WDR87, WDR89,
WDR90, WDR91, WDR93, WDSUB1, WEE1, WFDC3, WFS1, WHAMM, WHRN, WIPI2, WNK1, WNK2, WNT11, WNT5A, WNT5B, WRAP53, WRAP73, WSB2, WTAP, WWC1, WWC2, WWP1, WWTR1, XBP1, XKR9,
XPA, XPNPEP3, XPO1, XPO4, XPO5, XPO6, XRCC3, XRCC4, XRCC6, XRN1, XRN2, XRRA1, XTBD1, XXYLT1, XYLB, YAE1, YAF2, YAP1, YARS1, YBEY, YBX1, YBX2, YBX3, YEATS4, YES1,
YIPF2, YIPF3, YIPF4, YIPF7, YKT6, YLPM1, YME1L1, YPEL2, YPEL4, YRDC, YTHDC1, YTHDC2, YTHDF1, YTHDF2, YTHDF3, YWHAG, YWHAZ, YY1, YY1AP1, ZACN, ZAR1L, ZBED11, ZBED3, ZBED4, ZBED5,
ZBED6, ZBED8L, ZBTB1, ZBTB14, ZBTB18, ZBTB2, ZBTB20, ZBTB21, ZBTB24, ZBTB25, ZBTB26, ZBTB32, ZBTB35, ZBTB37, ZBTB39, ZBTB4, ZBTB41, ZBTB43, ZBTB44, ZBTB47, ZBTB48, ZBTB49, ZBTB5, ZBTB8A, ZC2HC1A,
ZC2HC1C, ZC3H10, ZC3H11A, ZC3H11D, ZC3H12C, ZC3H15, ZC3H18, ZC3H6, ZC3H7A, ZC3H7B, ZC3HAV1, ZC3HAV1L, ZC3HC1, ZC4H2, ZCCHC14, ZCCHC17, ZCCHC2, ZCCHC4, ZCCHC7, ZCCHC8, ZCCHC9, ZCRB1, ZCWPW1, ZCWPW2, ZDHHC14,
ZDHHC16, ZDHHC18, ZDHHC21, ZDHHC3, ZDHHC4, ZDHHC5, ZDHHC6, ZDHHC7, ZEB2, ZFAND1, ZFAND2A, ZFAND4, ZFAND5, ZFAND6, ZFAT, ZFC3H1, ZFHX2, ZFHX4, ZFP1, ZFP2, ZFP30, ZFP36, ZFP36L1, ZFP36L2, ZFP37,
ZFP62, ZFP64, ZFP69, ZFP69B, ZFP90, ZFP91, ZFP91-CNTF, ZFPL1, ZFPM2, ZFR, ZFTA, ZFTRAF1, ZFX, ZFYVE16, ZFYVE19, ZFYVE21, ZFYVE27, ZFYVE9, ZGPAT, ZGRF1, ZHX1-C8orf76, ZHX2, ZIC1, ZIC2, ZIC3,
ZIC4, ZIC5, ZIK1, ZKSCAN1, ZKSCAN2, ZKSCAN4, ZKSCAN7, ZKSCAN8, ZMAT5, ZMIZ1, ZMPSTE24, ZMYM2, ZMYM3, ZMYM4, ZMYND11, ZMYND12, ZMYND15, ZMYND19, ZMYND8, ZNF10, ZNF106, ZNF107, ZNF117, ZNF12, ZNF121,
ZNF133, ZNF136, ZNF138, ZNF14, ZNF143, ZNF146, ZNF148, ZNF16, ZNF160, ZNF165, ZNF169, ZNF174, ZNF175, ZNF181, ZNF184, ZNF189, ZNF19, ZNF195, ZNF2, ZNF207, ZNF212, ZNF213, ZNF224, ZNF226, ZNF227,
ZNF230, ZNF234, ZNF236, ZNF248, ZNF250, ZNF251, ZNF253, ZNF260, ZNF266, ZNF273, ZNF274, ZNF275, ZNF277, ZNF282, ZNF284, ZNF292, ZNF30, ZNF316, ZNF317, ZNF318, ZNF319, ZNF32, ZNF320, ZNF321P, ZNF324,
ZNF324B, ZNF326, ZNF331, ZNF337, ZNF33A, ZNF33B, ZNF34, ZNF343, ZNF345, ZNF346, ZNF350, ZNF354B, ZNF367, ZNF385D, ZNF391, ZNF397, ZNF398, ZNF404, ZNF407, ZNF408, ZNF41, ZNF410, ZNF414, ZNF423, ZNF425,
ZNF431, ZNF432, ZNF436, ZNF438, ZNF44, ZNF440, ZNF445, ZNF449, ZNF462, ZNF473, ZNF48, ZNF484, ZNF486, ZNF487, ZNF488, ZNF490, ZNF493, ZNF496, ZNF497, ZNF501, ZNF506, ZNF510, ZNF511, ZNF511-PRAP1, ZNF514,
ZNF516, ZNF517, ZNF518A, ZNF521, ZNF527, ZNF532, ZNF536, ZNF543, ZNF544, ZNF546, ZNF550, ZNF552, ZNF554, ZNF555, ZNF556, ZNF558, ZNF561, ZNF562, ZNF564, ZNF565, ZNF566, ZNF567, ZNF57, ZNF571, ZNF572,
ZNF573, ZNF575, ZNF576, ZNF580, ZNF581, ZNF584, ZNF585B, ZNF587B, ZNF589, ZNF592, ZNF593, ZNF597, ZNF598, ZNF600, ZNF606, ZNF608, ZNF609, ZNF613, ZNF614, ZNF615, ZNF616, ZNF618, ZNF619, ZNF620, ZNF621,
ZNF622, ZNF623, ZNF624, ZNF627, ZNF628, ZNF629, ZNF639, ZNF641, ZNF644, ZNF646, ZNF654, ZNF655, ZNF66, ZNF664, ZNF668, ZNF669, ZNF670, ZNF670-ZNF695, ZNF672, ZNF674, ZNF675, ZNF677, ZNF681, ZNF688, ZNF69,
ZNF695, ZNF697, ZNF7, ZNF70, ZNF700, ZNF706, ZNF709, ZNF711, ZNF718, ZNF721, ZNF732, ZNF740, ZNF746, ZNF749, ZNF761, ZNF763, ZNF766, ZNF768, ZNF77, ZNF770, ZNF773, ZNF775, ZNF777, ZNF778, ZNF780A,
ZNF780B, ZNF781, ZNF782, ZNF783, ZNF785, ZNF786, ZNF788P, ZNF789, ZNF79, ZNF790, ZNF791, ZNF792, ZNF8, ZNF800, ZNF805, ZNF808, ZNF81, ZNF814, ZNF821, ZNF827, ZNF83, ZNF836, ZNF841, ZNF843, ZNF844,
ZNF850, ZNF852, ZNF860, ZNF862, ZNF878, ZNF880, ZNF891, ZNF91, ZNF92, ZNFX1, ZNHIT1, ZNHIT6, ZNRD2, ZRANB2, ZRANB3, ZRSR2, ZSCAN10, ZSCAN16, ZSCAN2, ZSCAN20, ZSCAN21, ZSCAN25, ZSCAN26, ZSCAN29, ZSCAN30,
ZSCAN32, ZSWIM3, ZSWIM4, ZSWIM6, ZSWIM7, ZW10, ZWILCH, ZWINT, ZXDC, ZYG11B, ZYX, ZZEF1, ZZZ3
